Organism: Homo sapiens
Source: Probes & Drugs

Targets (5):
- MEN1 (menin 1): biochemical pActivity 5.05
- CRHBP (corticotropin releasing hormone binding protein): biochemical pActivity 5.15
- KMT2A (lysine methyltransferase 2A): biochemical pActivity 5.05
- AMPC: biochemical pActivity 6.35
- CRHR2 (corticotropin releasing hormone receptor 2): biochemical pActivity 5.15

Compound: PD231617
